Organism: Rattus norvegicus
Source: Gene Ontology annotations
Aspect: biological process
Evidence codes: IBA biological aspect of ancestor; IDA direct assay; IEA electronic annotation; IEP expression pattern; ISO sequence orthology; ISS sequence or structural similarity

Genes annotated directly (21):
- Sall1 (spalt-like transcription factor 1): involved in, IEA; ISO
- Nr0b1 (nuclear receptor subfamily 0, group B, member 1): acts upstream of or within, ISO | involved in, ISS; IBA; ISO
- Hsd3b1 (hydroxy-delta-5-steroid dehydrogenase, 3 beta- and steroid delta-isomerase 1): involved in, IEP PMID:1935797
- Cyp11b3 (cytochrome P450, family 11, subfamily b, polypeptide 3): involved in, IEP PMID:7829497
- Cyp1b1 (cytochrome P450, family 1, subfamily b, polypeptide 1): involved in, IEP PMID:10098502
- Acvr2a (activin A receptor type 2A): involved in, IEP PMID:12844345; IEA
- Pnmt (phenylethanolamine-N-methyltransferase): involved in, IEP PMID:16140489
- Wt1 (WT1 transcription factor): involved in, ISS; ISO
- Thra (thyroid hormone receptor alpha): involved in, IEP PMID:17496154
- Fstl3 (follistatin like 3): involved in, IEP PMID:14692692
- Nf1 (neurofibromin 1): acts upstream of or within, ISO | involved in, ISS
- Cyp17a1 (cytochrome P450, family 17, subfamily a, polypeptide 1): involved in, IEP PMID:17065412
- Smad3 (SMAD family member 3): involved in, IDA PMID:12844345
- Mdk (midkine): involved in, IDA PMID:11136554
- Fdx1 (ferredoxin 1): involved in, IEP PMID:8097866
- Acvr2b (activin A receptor type 2B): involved in, IEP PMID:12844345; IEA
- Smad2 (SMAD family member 2): involved in, IDA PMID:12844345
- Wnt11 (Wnt family member 11): involved in, IEA; ISO
- Smad4 (SMAD family member 4): involved in, IEP PMID:12844345
- Cyp19a1 (cytochrome P450, family 19, subfamily a, polypeptide 1): involved in, IEP PMID:8097866
- Tspo (translocator protein): involved in, IEP PMID:9927316

Genes annotated directly: involved in, ISO (6):
Crhr1 Insr Wnt4 Dkk3 Igf1r Stra6

Genes annotated directly: acts upstream of or within, ISO (12):
Apoa1, Arid5b, Cdkn1c, Cited2, Crh, Hmga2, Ly6e, Nr3c1, Nr5a1, Pbx1, Pdgfra, Pdgfrb

Further genes annotated to more specific terms (3):
- Armc5 (armadillo repeat containing 5)
- Insm1 (INSM transcriptional repressor 1)
- Ascl1 (achaete-scute family bHLH transcription factor 1)

GO term: adrenal gland development
The process whose specific outcome is the progression of the adrenal gland over time, from its formation to the mature structure. This gland can either be a discrete structure located bilaterally above each kidney, or a cluster of cells in the head kidney that perform the functions of the adrenal gland. In either case, this organ consists of two cells types, aminergic chromaffin cells and steroidogenic cortical cells.
Identifier: GO:0030325
Parent terms: is a gland development; part of endocrine system development
Child terms with annotated genes: adrenal cortex development (3); adrenal chromaffin cell differentiation (2)
